astroblastoma
Mus musculus, Alliance of Genome Resources disease annotations

A malignant astrocytoma that is characterized by tumor cells with characteristics suggestive of an astrocytic origin (positive for GFAP), arranged perivascularly.

Identifier: DOID:7305
Synonyms: astroblastomas; ependymoastrocytoma; ependymoastrocytomas; neuroepithelial neoplasm; neuroepithelial neoplasms; neuroepithelial tumor
Parent terms: is a neuroectodermal tumor; is a malignant astrocytoma; is a Glandular and Epithelial Neoplasms
Child terms with annotated genes: retinoblastoma (9); Primitive Neuroectodermal Tumors (58)
Evidence codes: IEA electronic annotation

Associated genes (2):
- Pik3r1 (phosphoinositide-3-kinase regulatory subunit 1): marker via orthology, IEA based on PIK3R1 (Hsa) | implicated via orthology, IEA based on PIK3R1 (Hsa)
- Mir542 (microRNA 542): marker via orthology, IEA based on MIR542 (Hsa)

Further genes annotated to more specific terms (67):
- Alk (anaplastic lymphoma kinase)
- Alkal1 (ALK and LTK ligand 1)
- Alkal2 (ALK and LTK ligand 2)
- Alox5ap (arachidonate 5-lipoxygenase activating protein)
- Apc (APC, WNT signaling pathway regulator)
- Arid1a (AT-rich interaction domain 1A)
- Arid1b (AT-rich interaction domain 1B)
- Brca2 (breast cancer 2, early onset)
- Cadm2 (cell adhesion molecule 2)
- Cd55 (CD55 molecule, decay accelerating factor for complement)
- Cd55b (CD55 molecule, decay accelerating factor for complement B)
- Cdk6 (cyclin dependent kinase 6)
- Cdkn2a (cyclin dependent kinase inhibitor 2A)
- Cdkn2b (cyclin dependent kinase inhibitor 2B)
- Chaf1a (chromatin assembly factor 1, subunit A)
- Ctnnb1 (catenin beta 1)
- D1Pas1 (DNA segment, Chr 1, Pasteur Institute 1)
- Ddx3x (DEAD box helicase 3, X-linked)
- Ddx3y (DEAD box helicase 3, Y-linked)
- Elp1 (elongator complex protein 1)
- Fas (Fas cell surface death receptor)
- Gas7 (growth arrest specific 7)
- Gpr161 (G protein-coupled receptor 161)
- Gstm1 (glutathione S-transferase, mu 1)
- Gstm2 (glutathione S-transferase, mu 2)
- Gstm3 (glutathione S-transferase, mu 3)
- Gstm6 (glutathione S-transferase, mu 6)
- Gstt1 (glutathione S-transferase, theta 1)
- Hif1a (hypoxia inducible factor 1, alpha subunit)
- Ifnb1 (interferon beta 1, fibroblast)
- Ifng (interferon gamma)
- Igf1r (insulin-like growth factor I receptor)
- Kdm1b (lysine (K)-specific demethylase 1B)
- Kdm4b (lysine (K)-specific demethylase 4B)
- Kdm4c (lysine (K)-specific demethylase 4C)
- Kif1b (kinesin family member 1B)
- Lin28b (lin-28 homolog B)
- Llgl1 (LLGL1 scribble cell polarity complex component)
- Llgl2 (LLGL2 scribble cell polarity complex component)
- Ltk (leukocyte tyrosine kinase)
- Mgmt (O-6-methylguanine-DNA methyltransferase)
- Mtfp1 (mitochondrial fission process 1)
- Mtr (5-methyltetrahydrofolate-homocysteine methyltransferase)
- Mycn (Mycn proto-oncogene, bHLH transcription factor)
- Mycs (myc-like oncogene, s-myc protein)
- Nf1 (neurofibromin 1)
- Nkain2 (Na+/K+ transporting ATPase interacting 2)
- Nme1 (NME/NM23 nucleoside diphosphate kinase 1)
- Nodal (nodal growth differentiation factor)
- Nsd1 (nuclear receptor-binding SET-domain protein 1)
- Ntrk1 (neurotrophic tyrosine kinase, receptor, type 1)
- Pdgfra (platelet derived growth factor receptor, alpha polypeptide)
- Pecam1 (platelet/endothelial cell adhesion molecule 1)
- Phox2b (paired-like homeobox 2b)
- Pramel13 (PRAME like 13)
- Ptch1 (patched 1)
- Ptch2 (patched 2)
- Rb1 (RB transcriptional corepressor 1)
- Scnn1a (sodium channel, nonvoltage-gated 1 alpha)
- Serpinf1 (serine (or cysteine) peptidase inhibitor, clade F, member 1)
- Smo (smoothened, frizzled class receptor)
- Sncg (synuclein, gamma)
- Snrpe (small nuclear ribonucleoprotein E)
- Sufu (SUFU negative regulator of hedgehog signaling)
- Trp53 (transformation related protein 53)
- Trp73 (transformation related protein 73)
- Tsc2 (TSC complex subunit 2)
